Transcription factor: OLIG2 (oligodendrocyte transcription factor 2)
Species: Homo sapiens
Database: ChEA3 tissue library, brain
Content: genes co-expressed with the factor in samples of this tissue

Co-expressed genes (300):
OLIG1 TREML4 SOX8 PRODH2 CFL1P8 RP1-85D24.2 KRT38 RP11-373A6.1 FOXD4L3 RP11-959F10.4 ITGB2 CYLC1 CH507-9B2.1 ETS2 PDXK AGPAT3 C21orf140 BCAN MROH2B ABCG1 UMODL1 SAMSN1 PFKL CTC-507E2.2 DSCR8
S100B VDAC2P1 TRPM2 CBR3 CUEDC2 NCAM2 POLR2CP1 CBR1 KRTAP11-1 TRAPPC10 GAPDHP16 METTL21AP1 ERG AF121897.4 LLPHP2 RBM17P1 CH507-9B2.4 ICOSLG SYNJ1 RPS26P5 AP000322.53 CH507-396I9.3 RPL18AP2 APOE SSR4P1
EVA1C FTCD RBPMSLP RPL12P9 TSC22D4 TMEM97P1 DSTNP1 APP LIPI AF165138.7 PCDHGC3 NEU4 PWP2 ITSN1 SPATC1L CRYAB DSCAM DYRK1A RNGTTP1 FBXW11P1 RPS26P4 MRPL51P2 AP000295.9 COL20A1 ZCCHC24
DNMT3L SLCO2B1 RHOB RBM11 PLXNB3 SOX10 RP11-718M20.5 KCNJ10 KRTAP8-1 ADARB1 HIP1R TIMM9P2 CSF1R FDX1P2 DAAM2 GATM PER1 IFNAR1 TCP10L AP001425.14 TNK2 HMGN1P2 ARHGAP25 CMTM5 RP11-2H8.3
MTSS2 RPS9P1 KRTAP7-1 TEKT4P2 ZBTB47 TSPEAR TTYH2 GGTA1P KRTAP6-1 PLEKHB1 PRM1 SCD5 CARNS1 SGK1 PRM2 PRR18 RGCC HAPLN2 RP11-262H14.5 PTPRA ADORA1 SIRT2 SHISA4 H2BC1 GPRC5B
KRTAP19-8 SLC37A1 NFIX TPT1P1 SH3BGR CSPG5 MAPK8IP1 TPTE AGT PEA15 TREML1 ZNF299P DEFB124 DPRXP5 NDRG2 RTKN CH507-9B2.3 MOG RIPK4 PDK4 UBASH3A SUN2 CDK18 NDRG1 GJC2
RP11-97F8.1 TMT1A ARAP1 DSCAML1 GALNT15 TNS2 FGF1 RTP5 ZC3H11A LMTK1 SMIM11 PHLDB1 SPATA20 RP11-521C10.1 MYRF ITM2C RASSF4 CD74 BIN1 CH507-152C13.3 PADI2 CLIP2 ABCA2 HTRA1 GPR37L1
CNP TMEM235 PMP2 GPIHBP1 SELPLG EPN2 C2CD2 APOD ADGRB1 FAM107A C1QC AGGF1P10 DSCR4 TP53INP2 PAQR6 NECTIN3 GFAP ITPK1 THRA KCNE2 PCBP3 CLDN8 CSRP1 IGSF8 TMEM151A
SLC5A3 TMEM63A CST3 RAPGEF3 MLC1 BAALC ARHGAP23 FOXO4 ADCYAP1R1 C2orf72 FA2H SLC6A6P1 LGI3 LHFPL3 MAG SEMA3B CERCAM SEPTIN4 DPP7 PTGDS COBL VSIR RPL39P40 TNR ADAMTS5
SLC25A18 TF HCN2 OPALIN RBMX2P1 GSN SELENOP CADM4 CTSF NPR1 CLDND1 HDAC11 HR SON SLC6A1 KLRC2 GPR37 HDAC5 DNAJB2 PARVG MAP3K7CL SEPTIN8 IL17D TRIM47 GNG7
KCNIP3 ARHGEF4 MYO15B HSPA2 PREX1 PLEKHH1 SPATA20P1 RASD1 CLU SLAIN1 RIMKLBP1 GPM6B CNDP1 DBNDD2 APLP1 ASIC4 ARRDC2 SIRPA BOK WBP2 NACC2 ITPKB USP25 GLDN B3GALT5
CCT6P4 CD81 KCNF1 VXN LIMS2 URB1 HLA-E VWF MBP ARHGEF37 SLC22A17 FKBP8 AQP1 CHADL S100A1 ARHGEF2 GAS2L1 HCLS1 ADAMTS1 LLNLF-187D8.1 INF2 PSD2 ACO2 FXYD6 HSPB8
